Organism: Xenopus tropicalis
Source: Gene Ontology annotations
Aspect: biological process
Evidence codes: ISS sequence or structural similarity

Genes annotated directly: acts upstream of or within, ISS (4):
dvl2, fzd7, prickle1, vangl2

GO term: convergent extension involved in gastrulation
The morphogenetic process in which an epithelium narrows along one axis and lengthens in a perpendicular axis usually resulting in the formation of the three primary germ layers, ectoderm, mesoderm and endoderm.
Identifier: GO:0060027
Parent terms: is a embryonic morphogenesis; is a convergent extension; part of gastrulation
